Organism: Saccharomyces cerevisiae S288C
Source: Gene Ontology annotations
Aspect: biological process
Evidence codes: IBA biological aspect of ancestor; IDA direct assay

Genes annotated directly (2):
- FMP41 (Fmp41p): involved in, IDA PMID:38287013
- NIT3 (putative hydrolase): involved in, IBA

GO term: oxaloacetate metabolic process
The chemical reactions and pathways involving oxaloacetate, the anion of oxobutanedioic acid, an important intermediate in metabolism, especially as a component of the TCA cycle.
Identifier: GO:0006107
Synonyms: oxaloacetate metabolism
Parent terms: is a dicarboxylic acid metabolic process
